Central lobule
Mus musculus, Enrichr library Allen Brain Atlas

Set type: genes expressed above or below the brain average in a brain structure
Resource: http://www.brain-map.org/

Up-regulated or higher (301):
Cxcr1, Pex13, Nrg3, Tmem47, Hipk2, Myorg, Foxp4, Lcat, Krt27, Ntn1, Itga3, Cep72, Spry3, Wfdc1, Dcaf6, Ebf2, B3gnt5, Cdk5rap2, Kcnt1, Lrch1, Cr2, Pdilt, Uap1l1, Npas3, Gdpd1,
Foxa2, Arap1, Pcdhac1, Chd7, Ptprr, Dgkd, Pkp3, Nr1h4, S1pr1, Lhx1, Ptprm, Nat8b-ps, Als2, Fem1c, Ccdc116, Grid2, G6pdx, Lgr4, Btg1, Itgb1bp1, Smarcd2, Slc46a1, Akt2, Kcnk1, Tjp2,
Neurod1, Card6, Efhb, Gpr55, Icmt, Slc9a3, Hes3, Grin2c, Bcar1, Fgd3, Gdf10, Ano6, Tfcp2l1, Il7, Gria4, Creg1, Kcnn3, Tril, Pdp2, Rnh1, Mpeg1, Crhr1, Atp2a3, Them4, Fgf7,
Hbegf, Homer3, Ccdc17, Dusp10, Gprc5c, Rnf19b, Ppp6r2, Mmp24, SLCO1B3, Dck, Htr1b, Ptpn13, Sox9, Nkain4, Syne1, Qrsl1, Astn2, C20ORF96, Kitl, Cep295nl, Cdc42ep4, Rag2, Gpr180, C1ORF21, C2ORF54,
Mis18bp1, Tph2, Cbll1, Ogg1, Snrk, Exph5, Strn3, Kdm2b, Wnt3, Gpr37l1, Acsbg1, Gng13, Polr3k, C3ORF58, Rfx4, Ablim1, Rdh11, Pkd2l2, Reln, Ltbp2, Tex261, Ptprz1, Ptpn22, Dnali1, Pcsk6,
Mrpl9, Pcp2, A2m, Pcbp4, Hopx, Abcd3, Erc1, Appl2, Stk17b, Fam117a, Coxfa4l2, Sec31b, Itga8, Pcdhgc3, Rps6ka1, Pdcl, Aqp4, Tnc, Phc2, Tmem204, Dytn, Lhpp, Spint1, Lrig1, Mcc,
Tmem64, Pde5a, Gpr63, Zdhhc14, Lgi4, Mpzl1, LOC100507656, Helt, Grm4, Galnt13, Prdm16, Zic2, Nek2, Rhoc, Plxdc1, Chst8, Kcng2, Zic1, Rab43, Dao, Manba, Slc35c1, Rarres2, Ebf1, Corin,
Odf2, Cdh15, Ro60, Klk4, Aff1, Asph, Msi1, Fnip2, Hif3a, Actbl2, ZNF799, Kcnip1, Hunk, Cnksr3, Zkscan14, Zbtb46, Heca, Slc20a2, Cbln1, Arhgef37, Palld, Wfdc5, Cyth3, Or10c1, Chml,
Ccdc28b, Ceacam1, B3galnt2, Dnajc3, Prkg2, Ttll5, Lingo3, Coro2b, Mybpc1, Slc35d1, Dap, Alpk2, Lrp8, Cdh22, Slc41a3, Metrn, C11ORF70, Timp4, Acot2, Slc22a4, Gjd4, Fam107b, Hepacam, Lfng, Slc35d2,
Zfp142, Tst, Slain2, Prkg1, Paqr6, Slc25a18, Noxo1, Wiz, Heatr5a, Rora, Casq2, Adgrg6, Slc1a6, Il16, CCL3L3, Nexn, Pitpnm1, Pygl, Svil, Hk2, Dipk1c, Fam78b, Pepd, Mtus1, Kit,
Catsper1, Cthrc1, Aph1b, Fam107a, Pcsk4, Dnhd1, Dusp5, Fshr, Wdr38, Itpripl2, Arhgap5, Far2, Prag1, Cbln3, Tmem41a, Cxcl14, Psd2, Aass, Prss57, Cep76, Calhm2, Pogk, Arhgap31, Pappa2, Foxk2,
Col18a1, Hsd11b1, PCDHGB3, Crtam, Gna13, Selenon, Dkk4, Trpc3, Ttll10, Ptch1, Nwd1, Grm1, Ccl28, Prex2, Git2, Ccl1, Slc4a4, Prpf38b, Pbk, Parp4, Opn3, Pax6, Chn2, KIAA1377, Vim,
En2

Down-regulated or lower (300):
Aco1, Actl6b, Adam11, Adck5, Add2, Adgrg2, Aff3, Aldh1b1, Amotl1, Angel2, Ankrd11, Ap2m1, Ap2s1, Apc, Aplp1, Arhgdia, Arhgef1, Arl5a, Arl6ip1, Arpc1a, Arpc5, Ascc2, Aspdh, Asphd2, Atg16l2,
Atg4a, Atl1, Atxn7l3b, Aurka, Avpi1, B4galt3, Bag2, Bax, Bbs7, Bckdk, Bcl2l2, Bend5, Bhlha15, Bin1, Bpgm, Brd8, Bscl2, Btrc, C10ORF35, C1ORF54, Cacnb1, Camta1, Carhsp1, Carm1, Cbr1,
Ccdc136, Ccdc81, Ccdc82, Cd5, Cdh8, Cdrt4, Clta, Cog2, Comt, Cox7a2, Cox7a2l, Crtac1, Cryz, Csk, Csnk1e, Csnk1g2, Cstf2, Ctnnbip1, Dbnl, Ddhd1, Ddi2, Dhcr7, Dhrs1, Dhx30, Dnajc13,
Dnajc21, Dnajc8, Dus1l, Dusp26, Dync1h1, Efhd2, Eid3, Eif3a, Eif4g2, Eipr1, Enah, Entpd1, Entpd5, Entpd7, Ep400, Erbb4, Erlin1, Evc, Evi2b, Exosc2, Exosc5, Ezh1, F2, Fam110a, Fam171b,
Fam98c, Far1, Fbrs, Fbxo32, Fbxo45, Fdps, Fgl1, Flywch1, Fscn1, Fscn2, Ftsj3, Fuca2, G3bp2, Gabra3, Gabrb1, Gabrb3, Gabrg3, Gal3st1, Galns, Get3, Gga2, Gmfb, Gpc1, Grhpr, Grpr,
Gstm3, Hdac3, Hdac5, Heatr1, Hectd2, Hes5, Hirip3, Homer2, Hook2, Hsd17b13, Htr2a, Imp3, Il18bp, Insyn2a, Jund, Kash5, Kcnv2, KIAA0895, KIAA1598, Kifc1, Klhdc8a, Klhl21, Lancl2, Leprot, Lime1,
Lmo7, Lrp3, Lta4h, Macc1, Mageb16, Map3k11, Matn4, Mbd5, Mc4r, Mfap2, Mllt11, Pfn2, Mtif2, Mtmr6, Mybbp1a, Mycbp2, Myh11, Myh4, Myl6b, N4bp2l1, Naca, Nars2, Ncs1, Ndn, Ndufs6,
Necab2, Nle1, Nme3, Nol12, Nol3, Nrp2, Nsun2, Nucb2, Nudt1, Nudt15, Nxf1, Nxnl1, Pafah1b2, Pak3, Patz1, Pcgf6, Pcyox1, Pde4a, Pex3, Pfdn2, Phf12, Phf23, Phka2, Pip4k2a, Pip4p1,
Pkn1, Pla2g6, Pld3, Pllp, Ppfia3, Ppm1e, Prickle2, Psma7, Psmd4, Rab27b, Rab9, Rabepk, Rabgap1l, Ralbp1, Ralyl, Rbck1, Rbm19, Reep5, Rexo2, Rfc4, Rgs4, Rgs7, Rhob, Rimbp2, Rin2,
Riok2, Rpl13a, Rpl23, Rpl35a, Rpl7a, Rps15, Rps28, Rps6ka4, Rrp7a, Rsad1, Sart3, Scarb2, Sec61a2, Septin14, Sgk2, Sh3bp1, Sh3bp5l, Shoc2, Sirt3, Skp1, Slc12a9, Slc1a1, Slc22a17, Slc25a11, Slc25a12,
Slc7a4, Slc9a1, Slf1, Slit3, Smc5, Smurf1, Snapc1, Ssh3, Sult4a1, Swi5, Syn1, Tbc1d14, Tceal9, Terf1, Thap4, Thbs3, Thoc3, Tipin, Tkt, Tmem125, Tmem179, Tor1aip2, Tor1b, Trh, Trim2,
Trpc5, Tsc22d1, Ttc3, Tuba1b, Tubb2a, Tubg2, Txndc5, Ube2v1, Uchl1, Ugp2, UGT1A3, Ulk3, Unc45a, Vill, Vps37c, Vsnl1, Wdr1, Wdr12, Wdr47, Wsb1, Xpo7, Yipf4, Ylpm1, Zfp366, Zswim6
